Phenotype: Hydroxyprolinemia
Organism: Homo sapiens
Source: Human Phenotype Ontology gene annotations
The concentration of hydroxyproline in the blood circulation is above the upper limit of normal.
Identifier: HP:0003260
Synonyms: Elevated hydroxyproline concentration; Elevated hydroxyproline level; Elevated hydroxyproline level in blood; High blood hydroxyproline levels; Increased hydroxyproline concentration; Increased hydroxyproline level
Parent terms: is a Abnormal circulating proline concentration

Genes with this phenotype in their diseases (6):
- PRODH2 (proline dehydrogenase 2): hydroxyprolinemia (OMIM:237000)
- TNFRSF11B (TNF receptor superfamily member 11b): juvenile Paget disease (OMIM:239000)
- SLC36A2 (solute carrier family 36 member 2): Iminoglycinuria (ORPHA:42062)
- SLC6A18 (solute carrier family 6 member 18): Iminoglycinuria (ORPHA:42062)
- SLC6A19 (solute carrier family 6 member 19): Iminoglycinuria (ORPHA:42062)
- SLC6A20 (solute carrier family 6 member 20): Iminoglycinuria (ORPHA:42062)
